Organism: Drosophila melanogaster
Source: Gene Ontology annotations
Aspect: molecular function
Evidence codes: ISM sequence model

Genes annotated directly (5):
- tRNA:Pro-TGG-1-3 (transfer RNA:Proline-TGG 1-3): enables, ISM PMID:26673694
- tRNA:Pro-TGG-1-1 (transfer RNA:Proline-TGG 1-1): enables, ISM PMID:26673694
- tRNA:Pro-TGG-1-4 (transfer RNA:Proline-TGG 1-4): enables, ISM PMID:26673694
- tRNA:Pro-TGG-1-5 (transfer RNA:Proline-TGG 1-5): enables, ISM PMID:26673694
- tRNA:Pro-TGG-1-2 (transfer RNA:Proline-TGG 1-2): enables, ISM PMID:26673694

GO term: CCA codon-amino acid adaptor activity
A triplet codon-amino acid adaptor activity that recognizes a CCA codon.
Identifier: GO:0033423
Parent terms: is a triplet codon-amino acid adaptor activity
